Organism: Homo sapiens
Source: Enrichr library Enrichr Users Contributed Lists 2020
Set type: gene lists contributed by users
Resource: https://maayanlab.cloud/Enrichr

Genes (93):
ACTG2 ALB ANPEP ATM BAK1 BCL2L1 BDNF BIRC5 BIRC8 CACNA1B CALB1 CAV1 CBL CBLB CCR2 CD2AP CD36 CD44 CDH1 CDKN2A CEL CFL1 DCN EGR1 EIF4A2
ENG ENO1 ENO2 ESR2 GAD2 GAP43 GATA4 GFAP GLI3 HGF HNF4A HSPA4 IFNG IL1B ITGB1 ITGB2 ITPR2 LAMP1 LCK LIMK1 MAP2K7 MAP3K1 MAPK4 MET MRAP
MTHFD1L MTOR NCOA2 NDC80 NEDD4 NOS1 NSF NTRK1 PAX6 PCSK2 PIK3CG PIKFYVE PKLR POLQ PON1 PRKCB PRKG1 PSMD4 PTPN1 RAN RIPK1 RRBP1 SCARB1 SERPINB6 SLC2A1
SMAD2 SMAD4 SMARCA4 SNAP25 STAT5B SYNJ1 TAGLN TNS1 TRIM37 UBE2I UBE3A UCHL1 VIM WNT5A WWOX XIAP YAP1 YBX1

Gene set: alzhimer genes
